Disease: congenital stationary night blindness 1E
Species: Mus musculus
Database: Alliance of Genome Resources disease annotations
Description: A congenital stationary night blindness characterized by autosomal recessive inheritance that has material basis in homozygous or compound heterozygous mutation in the GPR179 gene on chromosome 17q12.
Identifier: DOID:0110869
Synonyms: congenital stationary night blindness 1E autosomal recessive; congenital stationary night blindness, type 1E; CSNB1E; CSNB, complete, autosomal recessive; GPR179-related condition; GPR179-RELATED DISORDERS
Parent terms: is a congenital stationary night blindness; is a autosomal recessive disease
Evidence codes: IEA electronic annotation; TAS traceable author statement

Associated genes (1):
- Gpr179 (G protein-coupled receptor 179): implicated, TAS (Gpr179<nob5>) PMID:22325362 | implicated via orthology, IEA based on GPR179 (Hsa), gpr179 (Dre)
